# Eye Pain

Organism: Homo sapiens
Source: Rat Genome Database disease ontology annotations
Evidence codes: EXP inferred from experiment

A dull or sharp painful sensation associated with the outer or inner structures of the eyeball, having different causes.

Genes annotated directly (1):
- POMC (proopiomelanocortin): EXP from CTD PMID:4327920

Identifier: DOID:9003194
Synonyms: Eye Pains
Parent terms: is a Pain; is a Eye Manifestations
